DMTF1 (cyclin D binding myb like transcription factor 1)
Homo sapiens, ChEA3 tissue library, innate immunity

Content: genes co-expressed with the factor in samples of this tissue

Co-expressed genes (300):
ZNF558, BOD1L1, CREBZF, NSD3, ZBTB18, AKAP9, PNISR, ZNF292, CLASP1, OGA, CEP290, ARGLU1, PCNX4, UBN2, AFF3, SLC25A36, LDLRAD4, SETBP1, CHML, SUCO, DENND5B, GAB1, DDX6, ATRX, ADAM22,
CEP97, ZNF326, KAT6B, PNN, ZNF334, CASC3, HNRNPDL, SENP2, SOX4, WDR27, RSBN1, HACE1, ZKSCAN1, FER, MTX3, KLF12, PRKCI, PCMTD2, KDM3A, ZMYM2, ANKRD26, FBXO11, HLTF, KLF7, DDX17,
NKAPD1, RUFY3, SETD5, DHX40, ARHGAP21, KCTD3, MATR3, SEPTIN7, TP53BP1, MSL1, OBSCN, ZNF711, ARMCX4, SMARCC2, MPRIP, TPR, ZNF606, ABI2, SLC12A2, PTK7, GOLGA6L9, RNF144A, ZNF532, PRKAB2, MTURN,
TTC3, NF1, ATP8A1, TMEM8B, CLASP2, DYNC1LI2, RALGPS1, AKT3, SEC61A2, CASD1, MAP4K4, MYEF2, DDHD2, ELAPOR2, PGAP1, RSF1, SPTBN1, MAGI3, MARCHF6, ZNF608, FNBP1L, HMGN1, ZC3H13, USP47, TOP2B,
TTBK2, MCC, KRAS, NFYB, DAAM1, MAP9, RFX3, ZNF638, AUTS2, ZEB1, FZD3, SMC3, DACH1, SCRN1, CHD3, APP, BICD1, WSB1, CDKN1B, TMEM170A, SCHIP1, KIF3A, RP11-382A20.3, LRRC7, KMT2A,
LSM14A, WNK3, ANKRD12, PPFIA4, DACT1, SAMD8, CHD7, NR2C2, KIAA1958, PLEKHG1, TCAF1, RBM6, TNKS, CASK, ARK2C, OBSL1, YLPM1, KIF21A, CACHD1, PLCB1, MBOAT2, NAP1L1, PPFIA2, TMTC2, CACNG8,
NUDT3, CADPS, GPM6B, ROBO1, DZIP3, UBE3A, TRPC1, GPRASP1, ENOX1, SORBS1, MYH10, ST8SIA1, SLAIN1, SCN3B, DPP10, TTLL7, AFDN, KIF5A, CASTOR3P, ARHGEF9, MSI2, MAPK10, KIF5C, RP3-403A15.5, ADGRL3,
ARHGAP32, FYN, PLXNB1, MAP2, ATCAY, VANGL2, RCN2, SRGAP3, PNMA2, GRIA2, ZNF12, PEG3, GOLGA2P10, ADGRB3, GRIA3, NAPB, SACS, ANKIB1, PTPN11, MAP6, RBFOX2, ZNF521, PSIP1, SOX11, KIAA1549,
HNRNPH1, DCLK1, AKAP6, CBX5, TJP1, NBEA, DCLK2, MYT1L, FRRS1L, CTNND2, NONO, MARK1, TMEM178B, NEGR1, ENAH, NADK2, SMARCA1, RUNX1T1, ASXL3, STOX2, TRIM2, ANK2, FGF11, FIGN, DLG5,
MN1, DLG2, BCL11B, MDGA1, SEMA6A, PDZRN3, IFT81, ARL10, MAGI1, EPM2AIP1, KIAA0408, ELAVL2, PCDHB2, CCDC82, NOVA1, PTPRD, PHF14, TMOD2, DENND2A, NREP, PAX3, PAK3, GAREM1, SDK1, ATAD1,
CADM4, PPP1R9A, DLG3, GPR161, RIMKLB, TSPYL4, EPB41L5, TRIM9, ADGRA3, PRRC2B, TMEFF1, CCDC102B, LRIG1, NOVA2, AHSA2P, FAT3, IGDCC4, KATNAL1, DZIP1, ARFGEF3, LRRTM2, ZRANB1, HECTD4, MAP1B, TMEM65,
UBA5, NMNAT2, ROBO2, KIF26B, CXADR, DBN1, GRIA4, DYNC2I1, NEO1, NUMA1, SCN3A, ZFP90, DCX, CSRNP3, CACNA2D1, HTATSF1, AP2B1, SGCB, ZNF536, ZNF354C, STK39, ZNF512, NOS1AP, SOX9, MID1
